Gene group: Notch receptors (NOTCH)
Species: Homo sapiens
Database: HGNC gene groups
Description: The Notch signaling pathway is a highly conserved cell signaling system present in most multicellular organisms.  Mammals possess four different notch receptors, referred to as NOTCH1, NOTCH2, NOTCH3, and NOTCH4. The notch receptor is a single-pass transmembrane receptor protein. It is a hetero-oligomer composed of a large extracellular portion, which associates in a calcium-dependent, non-covalent interaction with a smaller piece of the notch protein composed of a short extracellular region, a single transmembrane-pass, and a small intracellular region.Notch signaling promotes proliferative signaling during neurogenesis, and its activity is inhibited by Numb to promote neural differentiation. It plays a major role in the regulation of embryonic development.
Identifier: HGNC group 1689
Parent terms: subgroup of Ankyrin repeat domain containing (ANKRD)

Members (4):
NOTCH1, NOTCH2, NOTCH3, NOTCH4
